negative regulation of Notch signaling pathway (GO:0045746)
Danio rerio, FishEnrichr library GO Biological Process GeneRIF Predicted zscore

Set type: genes predicted for the term from their co-expression with genes already linked to it

Genes (110):
selenoh, cenpw, nop10, arf5, metap2b, vangl2, hoxb1a, pcna, dhfr, wls, apela, six3b, ccndx, fgf8a, eif1axb, hdac1, tardbp, myf5, hoxd4a, tnnt2c, her2, meis3, nusap1, her8a, rps19,
id1, ajuba, fbl, pes1, ewsr1a, foxi1, alcamb, prim1, dlc, wnt5b, ube2ib, ube2ia, sox11a, tnnt3a, fzd7a, actl6a, bmp2b, cdk1, smarca4a, pbx4, irx7, notch3, olig4, her12, isl2a,
nkx2.7, serpinh1b, selenon, gli2b, snu13b, pitx3, dld, otx2a, ryk, sec31a, arf1, crabp2a, epha4a, hoxc9a, cdkn1ca, rax, cyp26c1, igf2bp1, ruvbl2, ascl1b, ccnd1, utp25, nog1, otpb, dbx1b,
nkx6-1, ybx1, dla, smo, dpy30, neurog1, gbx2, e2f7, sox2, cdx4, msgn1, yap1, carm1, greb1, sox19a, nkx6-2, cav3, elavl1a, efnb2b, her1, gar1, sae1, meox1, ascl1a, rpl22,
hspb1, psenen, kri1, naca, ssrp1a, rpl36, fgf3, cemip2, fezf2, hes6
